# PMC5116129-12861 2016 139 MOESM2 ESM.xls-up Foetus Vs adult-Unnamed 8

Organism: Homo sapiens
Source: Enrichr library Rummagene signatures
Set type: gene sets mined from supplementary tables of open-access papers
Resource: https://rummagene.com/

Labelled up (1385):
DNAAF4 UBE3D CKAP2 RRM2 NRK CAT LRRC17 PAICS RUVBL2 EED GPAT4 FNBP1 PRMT5 PRC1 DTYMK UBA3 HBG2 EXTL2 DIPK1C RBP7 FAM43A RHOXF1 NMU DDX39A DDX23
MYOM1 CLK4 NOVA1 IGBP1C STRIP2 FBL ID1 DUSP5 SULF2 ZNF654 SFPQ SNX6 GPBP1L1 TYMS REEP3 TASP1 ASPRV1 ZXDC TADA2A IFNGR2 N4BP2L1 MST1 SORBS2 NME1 MIF
RTN3 SSPN STOX1 TCEAL7 RIBC2 ASTN1 DNMT1 SOX3 OXR1 ACTG1 PDLIM4 ABCF1 EPG5 RAD54B TAS2R19 LDB2 ANKRD27 VPS35L TMED2 COG6 GYPA TMCO4 CNRIP1 IL33 DDIAS
CBFB TMEM170A RARB PLAAT1 CKS2 GIT2 MSH5 CTNNA1 TMEM200C CSTF3 COL13A1 PGLS H4C3 RNF113A POLE4 SLC35A5 STAC3 ABCB4 TPX2 EGLN2 VIRMA RPL14 ARG2 ELN GMCL1
PIAS1 SS18L2 SMIM15 POU5F1B CTNNA3 SPA17 SYNCRIP ADD3 RAMP2 FANCL MTUS1 GMCL2 VPS13B NTMT2 SHOC2 KCNA4 GPX7 ALYREF ABHD17B PPP1R12B GTF3C4 PRG2 KCNQ2 ARL6IP1 AP1M1
STARD4 DSC3 POLR2B STARD3NL PPP1R14B CADPS2 PRPSAP2 NPPA UPF2 SNX7 SPDL1 PTN AZIN1 KPNA2 NDUFB4 ARGLU1 TLNRD1 NUDT1 XRN2 BCCIP CTSC PPP1R3C NEK2 GABPB1 ZNF830
CXXC4 PRMT2 SPATA22 DPY19L4 RHAG SNRPE PNPLA8 PPIC UBE2Q2 COL3A1 TP53BP1 CFC1B NASP PRPF8 RNFT2 FOLH1B CDT1 POGZ IGFALS LDOC1 ESCO2 ING2 FOXD3 RNASE3 UMPS
IFT20 CFDP1 CHIC2 DENND5A UTY AMHR2 EIF2AK2 CEP43 PGRMC1 HBA2 TRMT13 MACROH2A1 GPR19 QRFPR LEPR SUPT3H MXI1 NHLRC1 WDR54 GOLPH3 PTGER3 ACADL INPP4B PABPC4L PCGF3
MTMR11 TAS2R45 TNNT3 IREB2 ZFP91 PTPMT1 YTHDC1 GOPC CCDC181 CKLF PAF1 DHRS3 BBS7 ASPH DEK BRK1 BPTF KLF6 PABIR3 SMU1 VEZT OTULIN CA14 MEF2A CGB3
DMRTC1 COL1A1 CCL3 DDX55 LRRC49 LIN9 MZT1 KIF18A HP1BP3 CCDC28B SCAND1 NEDD1 SNRPB KLHDC3 RPL18A FGF2 VCAN CCNG1 NPY5R IKBIP GJA1 ZNF281 BOD1 TTC8 DMKN
AHCY CPNE5 DSCC1 RBM3 BFAR GEMIN8 MED12 NOP56 SMC3 S100A8 OFD1 RAP1B CSNK2A2 H4C16 CCNB2 RPL39L EIF4ENIF1 PRELID2 PABIR2 ATP2B1 RPS17 KIF23 STX6 NEIL3 CCNA2
NREP ARHGAP42 HIVEP1 ZFX SNAI2 HNRNPA1L3 NRARP PYHIN1 PDCD7 CKS1B FRAS1 IRAK1BP1 KLF7 H3-5 CPSF3 NPC2 ING4 QPCT ECHDC3 NAP1L4 LRFN5 STX2 NOP14 KIF11 EXOC1
HAUS4 PLP2 EEF1A2 HNRNPR JPT1 H4C11 PRP4K AQP1 CCNE2 N4BP2L2 MT2A CDC5L CLEC2D GOLIM4 SLC25A5 ANO2 H4C1 PPFIA2 MT1X CHCHD6 HBG1 CDC14B MORC4 DNAH14 ZNF672
POSTN OXNAD1 MAPK1 NKAPD1 ASB3 EDN1 WAC TCEANC2 ULK2 SPARC DCLRE1C NOG MYG1 RANBP9 CMKLR2 BMP7 ERH TSPAN5 UBXN1 CYB5B ENOX1 NUF2 MAGEH1 RPL15 GNG8
TAS2R46 YAP1 DEPDC1B MYL7 RAB40A MARCHF6 TRIM23 PLS3 POGLUT2 MEIS2 NUDCD2 PPP4R3A GATA4 UPRT CCT5 MANBA ZDHHC16 SMARCAD1 SSR2 PKM PPP1R14C RGS18 LRRFIP1 CENPU HBZ
TFPI2 ZDHHC2 SMAD4 HPS1 SLC16A1 ODF2L SPATS2 S100A9 BUB1B PIMREG NUDT5 COL4A5 ERP29 PANK2 TMEFF2 DDAH2 RFXANK CFC1 BAX AP1S2 CHST2 MAP3K7 PPP4R3B CHML GABRB1
HACD3 CENPW EIF3L ERCC3 CLHC1 RAB13 SPP1 STAG1 FBXO33 APTX SKA2 PDLIM7 GDI2 ARHGEF3 H4C2 HMGN5 TAF1L ITGB1 PIGM VEGFA PLAC1 CEPT1 GID8 EID3 HPS4
SUV39H2 RPL23A YWHAH RAB40AL TSPAN4 SULT1C4 SENP7 RRM1 ATL2 S100PBP PUM1 LCORL NRAS STIM2 SRPX MRNIP NGDN H1-10 NOB1 NEMF MGAT4C PSME1 HADHA TDRP MST1L
MIA3 CACNB1 MBOAT2 QPRT HMGB2 ZNF76 AFAP1L1 HS2ST1 RTN4 YWHAE TESMIN PGM5 MASTL PCDHGB7 MCM5 TRIM33 CCL3L3 H3C14 SAMTOR CMTM6 NDEL1 HSPD1 SNTA1 TAF1D CMTM3
PITPNB RSU1 CYP20A1 OGG1 ZNF841 CHEK2 ARMCX6 PROS1 RNASEH2A SULT1C3 CTNND1 MAP3K2 LMO4 BEX4 SOCS6 EWSR1 SNRPD1 SLC25A15 SEPTIN11 FGF18 JAGN1 H4C14 GFPT2 EHBP1 CAMK2D
TNNI1 TMEM161B IQCB1 SIPA1L2 IL10RB GLIPR2 ADRB2 LDHA NOSIP SLF2 BUB1 RNASEH2B PRB4 ATF2 WHR1 TGIF1 PHACTR2 NAALAD2 NDC80 IPO7 PARP2 RBM41 DKC1 FKBP11 HENMT1
ARSJ UHRF2 PPBP PYGL NME2 EXD2 ADAM21 STAG2 SUZ12 HOPX RSF1 KLHL29 GPM6B RBM12B MEIS3P2 TRA2B SMARCA2 PDE7A EGLN3 SIAH2 SCAF8 RDX PHGDH SPIN1 USP47
DDX46 MAPRE2 COL1A2 HNRNPM ZMYM5 HSPA1B KCNMB4 ADAMTSL1 STRBP CCDC152 PRB2 TMEM184C RFC5 RAI14 SEC14L1 FANCD2 ROCK1 CDC14C CTHRC1 CCDC34 XPNPEP1 SRSF2 LMCD1 DESI2 ANKRD10
IER5L ARID5B RBM24 UCK2 ANKRD11 PINLYP CEP57 SRD5A1 H4C13 CCNA1 FZD1 HPX TFPI COX6A1 PLOD2 SLC2A8 EIF5A2 TCEA1 ZNF292 PFN2 BPNT1 CEP68 TUBA1C ARID4B HBA1
S1PR4 ELANE TCF3 SHCBP1 WDR33 OGN CDC42EP3 SUOX RSRP1 IL11RA GLOD5 PCNX4 GYPE EPB41L4A CCNG2 PRELID3B LRR1 ENO1 ARID3B BEX1 RUMY1 GRK4 ASB11 TSSK3 ANXA5
BDKRB1 SPIRE1 TAS2R31 KCTD15 KBTBD12 NLE1 DNM1L MYL4 BOD1L2 NRN1 CGB2 HDHD3 H3C15 SOCS2 IMPDH2 MPPED2 BAMBI LAMA4 DNAJC17 TMEM87A CISD2 KDM4C DHX40 LNPK TATDN2
ARID1B PCGF2 IRX2 FOXS1 RAP1GDS1 CEP135 SEH1L MAP2K6 ZCCHC17 RPLP0 GLI1 POMT1 EPOP TMEM44 ZC4H2 FAM32A ZNF521 GNA11 SERPINE2 TRIP13 BEX2 PA2G4 EEF1A1 SLC25A37 PREP
CRLF3 PARD3 RFC4 RPS8 RYK RHCE FOS FAM110B PF4 NPL TAS2R50 STOM PLEKHF2 TULP3 HDAC8 MINDY3 PHF3 PIK3C3 SMARCA1 CDK17 UPF3A USP36 CENPK NSD3 TSTD1
CDK6 P2RX4 VKORC1 SASS6 NCAPG GPC3 PLEKHG1 PHTF2 CCNB1 SRSF9 PCLAF LXN RDM1 IGFBP3 RAD51C SBNO1 TNKS LHB UGGT2 RPL31 SCLT1 RPL22 ST7L RIMBP3 AKAP9
TAS2R36 GAB1 AHSP PRKACB UBE2S ALCAM RASA4 CNTROB FZD2 H3C13 RANBP1 SEPTIN6 PCNP H3-3A CPT1A FGF5 ZNF267 ADSS2 FNDC4 TMEM71 UBR1 NUP85 TSPAN3 IFT80 HMGN2
LNX2 ACOT9 SNRPD2 TMSB15A SLIT3 RAB3IP TIA1 TMSB10 TMEM185A CDCA7L SLC8A1 SUPT16H RBBP8 NR2C1 WDR41 KIF20A NUDT11 CHKA PSMD4 PIGL FANCI WRNIP1 STAP2 VPS53 ADAMTSL3
SCG5 DUSP12 ELK4 OGA HYLS1 RSL24D1 RASA2 PTHLH ADAMTS9 CRIP1 SLC38A6 CCDC8 SCARA3 BTG3 TMOD3 RPL28 OGDH PRMT1 MARCHF7 TMEM91 EEF1A1P5 RBP1 PRIM1 RAPGEF6 TAS2R33
CATSPER2 SORBS1 CSTPP1 MFSD6L YIF1B PRH1 EIF4E2 SPEF2 ZNF836 CENPH SOX12 PDE1C CCNL2 TARS3 ASCC1 UFL1 NUTF2 CAMP CDCA2 KNSTRN FAM216A POPDC3 PAXBP1 KCTD11 PPIE
ZRANB3 AFMID LYZ LAMA2 SEPTIN10 CENPN RASL11B FAM133A CCDC160 WIPI2 FAM89B LAMB1 NPPB ERGIC3 ZBTB1 CEP78 HSPA13 ZMYM1 RNF2 SERPINI1 SLC45A2 CGB8 PLAUR FZD6 SGO1
THBS2 CNOT11 HDAC5 GRK5 DUSP10 HDAC2 ZC3H14 NRBP1 FANCG TAS2R43 ZBTB35 CADM1 TAF1A ZMYND8 PRRC2C NGFR TACC3 CXADR FKBP7 EEF1D ZDHHC17 ATP6V1E2 SEPTIN7 RPL6 ITPA
CCT7 ERICH5 GCNT2 SHC1 RNF149 HYI BNIP3 CDK1 VWA5A UBE2C RAP2A MAP4K5 TTC38 ILF3 LRIF1 TOP2A PHF19 USP1 CCDC112 PRSS23 ERBIN ZNF436 ENPEP CENPQ CCAR1
RALY PHF14 IGF2BP2 SLC38A1 CTCF ALB MEIS3P1 MCM7 CERS5 OIP5 PSIP1 PSMD5 MAX SNCA KLHL4 RBM4 PTMS NCOR1 OR2B6 NFE2 RHD SH3BGR ANK2 PF4V1 RPL8
EMP3 ROR1 ZFAND1 AK2 MEIS1 EIF3D GPX8 RAD51AP1 FUS CCT3 TRAM1L1 MYOCD FRZB RND3 ANP32CP ATRX NCAPD2 FN1 RAP1BL SRSF10 RCBTB1 PDCL BBS10 ERI2 HSDL1
GALE PWP1 KIDINS220 TPCN2 SSRP1 YPEL1 SPINT2 FUBP1 APC RINT1 TROAP GOLM2 PGAP1 HNRNPA1L2 ABI1 LTBP1 DSN1 DCTN4 CGB1 PCBP2 AGL PRB1 ACTN1 POC1A DOT1L
FOXK1 SRSF5 OSBPL9 MIB2 TUBB4B STX5 SAP30 SGO2 TTK LRRTM1 KLF3 CANX DIABLO DLGAP5 MAD2L1 MND1 KIF26B SLC18B1 DYNLT2B H2AX KIF20B NPM1 SLC25A17 CCP110 CCDC85B
HDHD2 MKRN3 GPSM2 FKBPL CHAF1B ACYP1 CENPS COIL CGB5 H2BC5 NHLRC3 MAGI3 TMEM98 ANKFY1 POLR1F PDIA6 TBC1D8 SAE1 STMN1 FARP1 RPL13 TNFAIP8 H4C8 BRWD1 SECISBP2L
DENR PROX1 PAGR1 APAF1 SOX4 H4C9 TPGS2 DEFA5 FBLIM1 BMP5 GATAD2B RUMY2 EFHC1 ZC2HC1A PSME3IP1 IFT52 FOXJ3 NOP53 PPM1B SULT1E1 NME2P1 NONO SYTL2 XPA THOC1
UCN RAB5A ERO1A HPDL GYPB MS4A3 ZNF22 NIN HILPDA BIRC5 NCK1 CCDC88A WNT11 DPY30 TMEM260 LUC7L TTC32 PON3 MROH7 GATAD1 ABRAXAS2 JADE1 HNRNPH3 PBK CENPS-CORT
NTS ADCK2 LRCH3 HBE1 CCDC138 RBMS3 RPIA CNST CXCR4 HINFP WASF2 NACAD SOWAHC NUCKS1 ANP32A CYRIB TMEM229A ENO3 IPO5 CSF2RA H4C4 PRB3 CNTN4 HMBOX1 HNMT
KDM1A DDX18 ABCC5 ZNF608 LETMD1 ID4 BUD31 GASK1B ST7 FKBP15 FBLN1 UBXN2B LSM7 BCKDHB CDK3 SLCO3A1 CAMLG ESRP1 POLR1D ELF2 TWSG1 TMEM45A TUSC3 NFYC RSBN1
UBTD2 ZNF880 KBTBD2 CPT1B PRH2 APOE BUB3 CSNK1D MID1 H2AZ1 PDCD4 ATP1A1 AGR2 MAGI1 NEMP1 CALML4 SLITRK6 NIPA2 IGBP1 PTPN12 BRD8 LNPEP TRIM36 OAZ2 DDX39B
AIF1L PTTG1 TRDN ANTXR1 AKR1A1 GORAB ANLN GGA2 RYBP HNRNPD RHOBTB3 PML SLC6A8 MSL2 DNAAF2 RIMBP3C PUDP HDAC1 PHF10 CENPA RBMX CDS1 CDKN3 FOLH1 SHPRH
PLG LARP1B DAZAP1 SOWAHD USP28 PAWR TMEM65 SCAMP1 MEIS3 PTTG1IP HNRNPA1 TAS2R20 NRDC POFUT4 ZNF280D RUMY3 NUDT10 CCL3L1 KIF21A PPP2R2B AZI2 CERS1 RNASE2 ZNF878 POLR1C
SRP72 PSAT1 RRAGB RIMBP3B HNRNPAB CRABP2 MAN1A1 ARL9 USP33 RAB31 HECW2 UBE2T PPP1CA TXNDC5 SACK1D SKA3 C7 HAUS1 PNN H4C5 FZD10 NTN4 TTYH3 MIS18A ACVR2B
KANSL1L SAPCD1 LEPROTL1 TMEM163 PHF20L1 MYO1B TUBB3 POU5F1 PURB DLC1 PTTG3P GRK6 CPOX SRSF11 AURKA COX7A2L THOC6 TCEA3 PURG H4C12 CCNB1IP1 SGCE PLPP5 KHDRBS1 MAP4K4
H4C15 FAM133B HAUS3 GMPS DLK1 TTC17 DNAJC1 CACNB2 IFT38 RUMY4 NEK3 H4C6 SFN FYN ABL2 SBF2 TAF1 SNX14 ASPN BACE2 CASP6 BORA FAAP20 KLHL20 FAM161A
ARMC8 TRO CLIC4 BRINP3 CLK1 FRAT2 L3MBTL1 AKAP12 CSNK1G3 EFCAB11 ARHGAP11A STING1 KDM5B ST6GAL2 ATAD2 SLC25A24 CNTLN RPL7L1 KRTDAP GPR75-ASB3 SRP68 HEBP1 RPS9 ITPR1 ZHX2
DFFA MYLIP UBXN4 CENPL MTERF4 RASA4B SRSF12 USP4 HERC4 OIT3 CGB7 LIX1L RPLP0P6 NFATC3 TAS2R30 DEPDC1 DCK NUSAP1 AVPI1 PECAM1 KDM2A AGBL5 ITSN2 POLR1E WDR19
KPNA3 RPRD2 PRCP TSPAN6 PTTG2 WSB1 MXD3 SLC35D2 SNAP47 RPL18 SPIN4 ESRRB SLC2A1 DMRTC1B XRCC6 NT5C STK39 PKD2 PRXL2A LMNB2 BPHL BLMH LIN7A GNAI3 P4HA1
HAUS8 SRSF1 SPC25 KIF5B PKN2 IP6K2 GMNN RPL10A CRACR2B CD248 MNDA ENDOV EPC2 RAB40B GCA ITGAV PPP4R2 CALCRL YIPF5 CFAP44 SNAP23 CCL18 MST1R MTF2 RFC2
NCAPH2 HNRNPA0 CCDC77 RAD51 XPO1 FAM13C FABP1 RSRC2 STAT4 NME1-NME2

Study: PMC5116129
